Organism: Homo sapiens
Source: Enrichr library huMAP
Set type: proteins that physically interact with the named protein or belong to its complex
Resource: http://proteincomplexes.org/

Genes (11):
MYO5B RAI14 PLEKHG3 SORBS2 SSH2 TWF1 LRRFIP1 MYO5A WDR1 TMOD3 NEXN

Gene set: FLII
